Organism: Homo sapiens
Source: miEAA, GO Annotations mature

microRNAs (1):
- hsa-miR-34a-5p

microRNA set: positive regulation of hydrogen peroxide-induced cell death (GO:1905206)
